# methyltransferase cap1 activity

Organism: Mus musculus
Source: Gene Ontology annotations
Aspect: molecular function
Evidence codes: IBA biological aspect of ancestor; IEA electronic annotation; ISO sequence orthology; ISS sequence or structural similarity

Catalysis of the reaction: a 5'-end (N(7)-methyl 5'-triphosphoguanosine)-ribonucleoside in mRNA or snRNA + S-adenosyl-L-methionine = a 5'-end (N(7)-methyl 5'-triphosphoguanosine)-(2'-O-methyl-ribonucleoside) in mRNA or snRNA + S-adenosyl-L-homocysteine + H+. This activity catalyzes the methylation of the ribose on the first transcribed nucleotide of mRNAs and snRNAs.

Genes annotated directly (2):
- Cmtr1 (cap methyltransferase 1): enables, IEA; ISS; IBA; ISO
- Cmtr2 (cap methyltransferase 2): enables, IBA

Identifier: GO:0004483
Parent terms: is a O-methyltransferase activity; is a RNA methyltransferase activity
